Gene set: PMC8490503-thnov11p9519s3.xlsx-Proteins High MLL-Gene KMT2A
Species: Homo sapiens
Database: Enrichr library Rummagene transcription factors
Study: PMC8490503
Set type: gene sets mined from supplementary tables of open-access papers
Resource: https://rummagene.com/

Genes (232):
ACOT7, ACSL1, ACY1, ADI1, AHDC1, AKR1C1, AKR1C2, AKR1C3, AKR1C4, ALDH7A1, ARL6IP4, ARMC6, ATF7, ATOX1, BAZ1A, BCAT1, BCL11A, BCR, BYSL, CAP2, CDC40, CDK1, CDK13, CDK6, CDK9,
CHD1L, CHD3, CHTF18, CHURC1-FNTB, CIAPIN1, COPG2, CORO1B, CORO1C, CPNE2, CREBBP, CSPG4, CTPS1, CUX1, CXXC1, CYRIA, DDAH2, DDX20, DHPS, DNAAF5, DNAJC7, DNMT1, DOK1, DOK3, DUS3L, DYNLT1,
EBF1, EPX, ETV6, F13A1, FABP5, FABP5P3, FAF1, FANCI, FEN1, FES, FLT3, FMNL2, FNTB, FOXP1, FPGS, FRG1, GALNT7, GAR1, GAS7, GNA15, GSN, GTF3C2, HAT1, HBA1, HBA2,
HBB, HBD, HBG1, HBG2, HEATR3, HIP1, HMGB2, HMGB3, HSPA2, HSPB1, IGF2BP2, IGF2BP3, INF2, INPPL1, INTS1, INTS7, IRF2BP2, KDM1A, KPNA2, LAT2, LGALS1, LIG3, LIMD1, LPCAT2, LRRC41,
MAP3K20, MARCKSL1, MCM2, MCM3, MCM4, MCM5, MCM6, MCM7, MDN1, MED12, MED13L, MED16, MEIS1, MEPCE, METTL1, MMS22L, MPP1, MSH6, MTMR12, MYBBP1A, MYO18A, MYOF, NASP, NCAPD2, NCAPD3,
NCAPG, NCAPH, NCBP3, NCF1, NCF1B, NCF1C, NPM3, NR3C1, NSMCE1, NUDT1, PABPC4, PAN3, PARN, PCNA, PES1, PEX19, PFDN1, PGP, PIK3AP1, PIK3CG, PLA2G4A, PLXNB2, PM20D2, POLD1, POLD2,
POLR1A, POLR1G, PPIL4, PPM1A, PPM1F, PPP1R14B, PPP2R1B, PRDX1, PRG2, PRIM2, PRRC2A, PSMB5, PSMB6, PTPRE, PUM1, PUM3, PYGL, QPRT, RABL6, RB1, RCOR1, RFLNB, RNASEH2A, RNF2, RPE,
RPEL1, RPL38, RPP30, RUNX1, SATB1, SLC1A5, SLC27A2, SLC27A3, SLC34A2, SMARCC1, SMC2, SMC4, SMC5, SMN1, SMN2, SNRPF, SORD, SPART, SPECC1, SRCAP, SRRM1, SSH3, STMN1, STRN4, TAF9B,
TARBP1, TBCEL, TIMM8B, TIPE2, TNS3, TOMM34, TOP1, TPPP3, TRAPPC11, TRIM72, TST, TTC28, TTC4, TTI1, TUBA1C, TUBA8, TUBB6, UBAP2, UBASH3B, UBR7, UHRF1, UHRF2, USP13, VAT1L, VTN,
WDR12, WDR4, XRCC1, YBX3, ZEB2, ZHX2, ZNF326
